Organism: Homo sapiens
Source: Harmonizome dataset Phosphosite Textmining Biological Term Annotations
Set type: biological term
Association: protein-biological term associations by occurrence of biological term in abstracts of publications describing phosphosite on protein
Measurement: association by text-mining

Genes (66):
- ABL1 (ABL proto-oncogene 1, non-receptor tyrosine kinase)
- HDAC2 (histone deacetylase 2)
- CD300LB (CD300 molecule like family member b)
- RB1 (RB transcriptional corepressor 1)
- GSK3A (glycogen synthase kinase 3 alpha)
- RGCC (regulator of cell cycle)
- SYN1 (synapsin I)
- NR1I2 (nuclear receptor subfamily 1 group I member 2)
- ATM (ATM serine/threonine kinase)
- FLI1 (Fli-1 proto-oncogene, ETS transcription factor)
- NEUROD1 (neuronal differentiation 1)
- RPS6KB1 (ribosomal protein S6 kinase B1)
- AKT1 (AKT serine/threonine kinase 1)
- CABYR (calcium binding tyrosine phosphorylation regulated)
- CSF2RB (colony stimulating factor 2 receptor subunit beta)
- STK11 (serine/threonine kinase 11)
- NFKBIA (NFKB inhibitor alpha)
- STAT1 (signal transducer and activator of transcription 1)
- GATA1 (GATA binding protein 1)
- CDK2 (cyclin dependent kinase 2)
- MAPT (microtubule associated protein tau)
- STAT5A (signal transducer and activator of transcription 5A)
- PRKCZ (protein kinase C zeta)
- MKNK1 (MAPK interacting serine/threonine kinase 1)
- L1CAM (L1 cell adhesion molecule)
- GNG12 (G protein subunit gamma 12)
- APP (amyloid beta precursor protein)
- MAPK3 (mitogen-activated protein kinase 3)
- CAMK2A (calcium/calmodulin dependent protein kinase II alpha)
- BAD (BCL2 associated agonist of cell death)
- FGA (fibrinogen alpha chain)
- TH (tyrosine hydroxylase)
- POLR2A (RNA polymerase II subunit A)
- EGFR (epidermal growth factor receptor)
- HDAC4 (histone deacetylase 4)
- TP53 (tumor protein p53)
- CDK1 (cyclin dependent kinase 1)
- TNNI3 (troponin I3, cardiac type)
- PPP1R12A (protein phosphatase 1 regulatory subunit 12A)
- PRKAA1 (protein kinase AMP-activated catalytic subunit alpha 1)
- POMC (proopiomelanocortin)
- MAP2 (microtubule associated protein 2)
- KCNK2 (potassium two pore domain channel subfamily K member 2)
- H2AX (H2A.X variant histone)
- GRK2 (G protein-coupled receptor kinase 2)
- IRS1 (insulin receptor substrate 1)
- JAK2 (Janus kinase 2)
- JAK1 (Janus kinase 1)
- MAPK1 (mitogen-activated protein kinase 1)
- TEAD4 (TEA domain transcription factor 4)
- PXN (paxillin)
- FOXO1 (forkhead box O1)
- PTK2 (protein tyrosine kinase 2)
- NOS3 (nitric oxide synthase 3)
- EIF4EBP1 (eukaryotic translation initiation factor 4E binding protein 1)
- GSK3B (glycogen synthase kinase 3 beta)
- IGFBP1 (insulin like growth factor binding protein 1)
- PRL (prolactin)
- CTNNB1 (catenin beta 1)
- DUSP16 (dual specificity phosphatase 16)
- HDAC5 (histone deacetylase 5)
- GATA4 (GATA binding protein 4)
- JUN (Jun proto-oncogene, AP-1 transcription factor subunit)
- MYOD1 (myogenic differentiation 1)
- SRC (SRC proto-oncogene, non-receptor tyrosine kinase)
- EPOR (erythropoietin receptor)

Gene set: fetal
